PIP5K1A IDG kinase ARCHS4 coexpression
Homo sapiens, Enrichr library ARCHS4 IDG Coexp

Set type: genes whose expression correlates most with the named gene across public RNA-seq samples
Resource: http://amp.pharm.mssm.edu/archs4

Genes (299):
AARS1, ABL1, ACACA, ACIN1, ACLY, ACTN4, ADIPOR2, AHCTF1, AKT1, AKT1S1, ALDH18A1, ALYREF, ANAPC1, ANKRD52, ANLN, ANP32A, AP1S1, AP2B1, APH1A, ARCN1, ARHGAP35, ARHGDIA, ASXL1, ATAD3A, ATF4,
ATP1A1, ATP2A2, ATXN2L, ATXN7L3, BAG6, BLTP2, BPNT2, BRD2, CAD, CALR, CANX, CAPRIN1, CARM1, CCAR2, CCDC47, CCND1, CCT3, CDC25A, CDC42BPB, CDK16, CENPB, CERS2, CHD4, CHD8, CHERP,
CHTF8, CKAP5, CLIC4, CLPTM1, CLTC, CLUH, CNOT1, CNOT3, COPA, CPSF7, CRTAP, CSDE1, DAG1, DAZAP1, DDB1, DDX23, DDX42, DHX37, DHX38, DHX9, DIDO1, DLST, DYNC1H1, EEF2, EIF3B,
EIF3C, EIF4H, EIF5A, ENTR1, ERF, ESPL1, ETF1, FAM120A, FAM168B, FBXL19, FKBP10, FKBP4, FLII, FLNA, FOXK2, FOXM1, FUBP3, FUS, GALNT2, GANAB, GATAD2A, GBF1, GCN1, GPR107, GTF2I,
GTF3C1, HASPIN, HCFC1, HDAC1, HDGF, HDLBP, HEATR1, HIRA, HMGXB3, HNRNPAB, HNRNPK, HNRNPL, HNRNPU, HNRNPUL1, HNRNPUL2-BSCL2, HSPA9, HTT, HUWE1, HYOU1, IARS2, ICE1, ICMT, ILF3, INCENP, INPPL1,
INTS1, IPO4, IPO5, IPO7, IQGAP3, IRAK1, JPT2, KDM5C, KHSRP, KIFC1, KIRREL1, KPNB1, LAMC1, LARP1, LMNB1, LMNB2, LRPPRC, LRRC59, MAML1, MAZ, MCM2, MCM3AP, MCM4, MDC1, MKI67,
MLEC, MOGS, MTA1, MTA2, MTOR, MYBBP1A, MYBL2, MYO1C, MYOF, NACC1, NCAPD2, NDST1, NELFB, NEMP1, NFE2L1, NOC2L, NOL6, NOMO1, NOMO2, NONO, NOP14, NOP9, NPLOC4, NSD1, NSD2,
NSUN2, NUFIP2, NUP153, NUP188, NUP205, P4HB, PATL1, PCNX3, PDCD11, PDIA4, PES1, PHB2, PIEZO1, PKM, PLXNA1, POFUT1, POLR2A, POM121, PPP5C, PRKCSH, PRKDC, PRPF19, PRPF8, PRRC2A, PRRC2B,
PSMD3, PSME3, PTBP1, PTPA, PTPN11, RAB35, RAD23B, RALGAPB, RCC1, RCC2, RECQL4, RFWD3, RNF40, RPTOR, SCAF1, SCRIB, SEC16A, SEC61A1, SENP3, SERBP1, SETD1A, SF3B2, SF3B3, SHC1, SLC1A5,
SLC39A1, SLC39A7, SLC4A2, SLC7A1, SMARCD1, SMARCD2, SMC1A, SMG5, SMPD4, SND1, SNRNP200, SPINDOC, SRCAP, SRRM2, SRRT, SRSF1, SSRP1, STIP1, STRN4, SUPT6H, SURF4, SZRD1, TAF15, TAOK2, TASOR2,
TEAD1, TEX261, TFDP1, TNFRSF10B, TNPO1, TOMM20, TPM4, TPX2, TRAF7, TRIM28, TRIP12, TRRAP, U2AF2, UBA1, UBAP2L, UBE2M, UBE2Q1, UBE2S, UBE2Z, UBE3C, UBFD1, UBP1, UBQLN1, UBQLN4, UBR4,
UBTF, UPF1, URB1, URB2, USP19, USP5, VARS1, VCP, WDR5, WIZ, XPO5, XPOT, YAP1, YBX1, YKT6, ZBTB12, ZC3H7B, ZDHHC5, ZFP91, ZNF282, ZNF512B, ZNF598, ZNF664, ZNF768
